# megalencephaly

Organism: Homo sapiens
Source: Harmonizome dataset HPO Gene-Disease Associations
Set type: phenotype
Association: gene-phenotype associations by mapping disease genes to disease phenotypes
Measurement: association by data aggregation

Enlargement of all or parts of the cerebral hemispheres. (Human Phenotype Ontology, HP_0001355)

Genes (11):
CCND2, AKT3, KRAS, FGFR3, HRAS, HEPACAM, FGFR2, MLC1, PIK3R2, PIK3CA, TBC1D7

Link: http://compbio.charite.de/hpoweb/showterm?id=HP:0001355
